Disease: Autosomal dominant mendelian susceptibility to mycobacterial diseases due to partial IFNgammaR1 deficiency
Species: Homo sapiens
Database: Orphanet rare diseases and associated genes
Description: A rare, genetic variant of mendelian susceptibility to mycobacterial diseases (MSMD) characterized by a partial deficiency leading to impaired IFN-gamma immunity and, consequently, recurrent, moderately severe infections with bacillus Calmette-Guérin (BCG) and other environmental mycobacteria (EM).
Identifier: ORPHA:319581
Parent terms: is a Autosomal dominant mendelian susceptibility to mycobacterial diseases due to a partial deficiency

Associated genes (1):
- IFNGR1 (interferon gamma receptor 1): disease-causing germline mutation(s)
